adult neurosecretory cell of pars intercerebralis
Drosophila melanogaster, Alliance of Genome Resources curated wild-type expression

Neurosecretory neuron of the adult with a cell body in the pars intercerebralis.

Identifier: FBbt:00048356
Synonyms: adult m-NSC
Parent terms: is a supraesophageal ganglion neuron; is a neurosecretory cell of pars intercerebralis; is a neurosecretory cell of adult brain
Child terms with annotated genes: adult Dh44 neuron of pars intercerebralis (8); adult SIFamide cell of pars intercerebralis (1); adult Ms cell of pars intercerebralis (1); adult insulin secreting cell of pars intercerebralis (47)

Genes expressed here (2):
- Bx (Beadex): (adult stage, in situ reporter) PMID:15550987
- svr (silver): (adult stage, in situ reporter) PMID:27430952

Further genes annotated to more specific terms (54):
sNPF-R Rab11 Sik2 Rdl GABA-B-R2 Rab39 Rab32 ey RabX1 AstC-R2 Arf6 Trpgamma Gr28b Rab4 Rab19 Rab6 TkR86C Rab2 Rab14 Gad1 CNMaR Rab23 Rab26 Ilp5 tank
Rab1 sug Rab3 Mpc1 Rab35 fru Rab10 VGAT CenB1A Rab18 Ilp3 5-HT1A Rab8 RabX4 Ilp2 Slob Rab7 VGlut Dh44 Rab5 dome SIFa RabX6 Dsk Ms
Lkr Rab9 Rab30 Ilp1
